GO term: atrioventricular bundle cell differentiation
Species: Gallus gallus
Database: Gene Ontology annotations
Description: The process in which a relatively unspecialized cell acquires the specialized structural and/or functional features of a cell of the atrioventricular bundle. These cells are specialized cardiomyocytes that transmit signals from the AV node to the cardiac Purkinje fibers.
Identifier: GO:0003167
Synonyms: AV bundle cell differentiation
Parent terms: is a His-Purkinje system cell differentiation; part of bundle of His development
Aspect: biological process
Evidence codes: IEA electronic annotation

Genes annotated directly (2):
- A0A8V1A7R6: involved in, IEA
- TBX5 (T-box 5): involved in, IEA
